Transcription factor: SOX4 (SRY-box transcription factor 4)
Species: Homo sapiens
Database: ChEA3 tissue library, all tissues
Content: genes co-expressed with the factor in samples of this tissue

Co-expressed genes (300):
SOX11, DCX, TCF4, BCL11A, PTBP2, NREP, ATAT1, MLLT11, DPYSL2, TIA1, STMN1, NUDT3, NFIA, NFIB, BRD3, ZNF286B, CXADR, MAP2, TUBA1A, FNBP1L, LRRC49, ELAVL4, CRMP1, GSTA4, RUNX1T1,
GRIK2, FAM110B, THSD7A, PFN2, ZNF286A, MAP1B, PGBD1, MYT1L, ARID2, NHSL1, ENAH, BICD1, ZC2HC1A, UNC79, JAKMIP2, PGAP1, LCOR, ELAVL2, AMER2, ZNF738, JPT1, ACVR2A, FAM117B, PAFAH1B3, PCBD2,
MARCHF6, TAGLN3, C3orf70, ATRX, RO60, KIDINS220, OBSCN-AS1, SUGT1, PAK5, TMSB15A, TUT4, MPPED2, EPHA5, RSPRY1, ZNF519, RUFY3, ZNF462, MAGI2, WNK3, PLEKHH2, HNRNPA3P11, LRCH2, SETBP1, NEUROD6, BCL11B,
CDK5R1, DRAXIN, RP11-397G17.1, BTF3L4, ROBO2, MARCKS, RSF1, CNTNAP2, SKIDA1, RP4-635E18.9, ZNF626, LSM6P2, HECW1, TMSB15B, SCRT2, RPAIN, STMN2, SSBP2, TP53BP1, ACTL6B, ETNK1, ZNF284, CHRNA7, KALRN, NOL4L,
GDAP1L1, AUTS2, CD200, SVBP, ZNF292, MAP3K13, PXYLP1, SOX5, C18orf32, SCN3A, RUFY2, ZNF84, NKAIN1, NYAP2, FGD4, ADD2, C14orf132, CSRNP3, TRAPPC2, XPR1, CEP95, HNRNPH1, ST8SIA2, GNG2, GDAP1,
NDST3, NCAM1, LRRN2, DYNC1I2, ZNF814, GAP43, PGM2L1, ZNF714, MRPL42, CELF4, PCDHB3, MRFAP1L1, KLHL28, RTN1, ZNF548, POU3F2, TTC3, EIF5AP2, DNAJC18, TULP4, DSCAM, TMEM108, FAM171B, IGDCC4, CLASP2,
NNAT, CEP170, RND3, FXYD6, MSANTD3-TMEFF1, CBX5, STAM, ZNF713, LINC02210, RSBN1, WSB1, NR2F1, Z83313.1, ZC4H2, PABPC1P11, SRRM4, AC007906.1, TMEM35A, ZNF512, PAK3, UBE2Q2P2, RBFOX2, ZNF91, MAGED4B, PDS5B,
ZNF605, POLB, TUBB2B, CLVS1, SRSF6, REEP1, ZNF253, PRR3, SCAPER, SRGAP3, UBE2V2, KIFAP3, ZNF195, NLGN3, ZRSR2P1, FAM13C, KLF7, BEX3, UPF3B, FEZ1, TCF23, EIF1B, HUNK, RPS6KL1, TRIM36,
RP11-619A10.1, CIAPIN1P, XKR4, DISP2, IP6K2, RAD54L2, TRA2A, HNRNPDL, ZNF506, ADNP, KIF21A, IZUMO2, KIAA0408, CHD7, SMIM18, ELOVL6, GFY, MAGI1, MKRN3, SRP14, GNG3, MTF2, MAPK10, VN1R81P, IFT81,
SLC35F1, CTNNA2, TMEM169, PLPPR1, MYT1, RNFT2, CERS5, CCDC112, PDE6A, NBEA, RP11-268I9.1, PCDHA9, DLX5, FZD3, KLHL7, NOVA1, OGA, CALM2, MORF4L1, ZNF624, ANKRD36C, HDAC2, SKA2, ZNF674, ARRDC3,
ANKRD10, CAPS2, VIP, VN1R76P, TBC1D24, RFTN2, RP11-455G16.1, CTTNBP2, RP1-283E3.4, TRO, CADM1, CEP162, HDIP1, RP11-382A20.3, ANK2, RP11-307A17.2, SUMO2, ANKRD36BP1, HSDL1, SNCAIP, KCNV1, NRXN3, H3-3B, EFR3B, CASP2,
SP9, RP5-1022E24.6, SRGAP2B, FOXL2NB, ZNF620, USP11, DCUN1D4, GPR161, GET1, DCLRE1C, HCAR1, CSRP2, C6orf62, GRK4, NSG1, PTPRO, RP11-203I2.2, RGS17, ZFHX4, TUBB3, GRIA1, CDH7, TAS2R4, POU3F3, KIAA1549
